hsa-miR-3171
Homo sapiens, Harmonizome dataset TargetScan Predicted Conserved microRNA Targets

Link: http://www.targetscan.org/cgi-bin/targetscan/vert_70/targetscan.cgi?mirg=hsa-miR-3171
Set type: microRNA
Association: target gene-microRNA associations predicted using conserved miRNA seed sequences
Measurement: association by computational motif search

Genes (113):
CCNG1 RNF13 PSMD14 PDGFRA KLHDC10 RLF SET DNM1L EIF2S3 FSCN3 SHC1 GYS1 PLAAT5 PPM1E CDKN1B SNAPC3 STX12 ZNF184 FANK1 RILPL1 ARB2A PDIA4 FUT8 ZEB2 NIPBL
PCOLCE2 SECISBP2L MEIS1 VEGFA CRKL ENPP4 NPR3 UNC80 SHC3 TNK1 MED12L TTC7A LTBP3 AQP9 BHLHE41 FBXL14 ETV6 MMP16 BCLAF1 C5orf24 ELAVL2 H3-3B GPBP1 GAREM1 ZHX3
LHFPL3 G3BP2 NAP1L1 DACH1 HIF1A RBBP6 SYNC ALDH1L2 MEOX1 CTNND2 BTG1 MPZL1 TSHZ2 PBX3 INHBE DCUN1D1 DESI1 COL12A1 ERAP1 TP53INP1 SETBP1 PPARGC1B SPTSSA UNC5C MYO6
NAV3 NBEA MNT TENM3 PICALM HNRNPA3 APC APBB2 TRIQK MBNL1 PNOC RNF138 DHRS4L2 EYA1 BACH2 MATR3 COL24A1 JARID2 SH3RF3 PCDH17 ELMO1 FOXN3 DCX FBXO45 IRF4
ENAH SLAIN2 PDE4D DICER1 IGF1R ANKRD28 SGCB CREBZF METTL8 KPNA1 FBXO33 WWC2 KLF12
